congestive heart failure
Homo sapiens, Harmonizome dataset DISEASES Experimental Gene-Disease Association Evidence Scores

A heart disease that is characterized by any structural or functional cardiac disorder that impairs the ability of the heart to fill with or pump a sufficient amount of blood throughout the body. (Human Disease Ontology, DOID_6000)

Set type: disease
Association: gene-disease associations by integrating evidence from experimental studies
Measurement: genetic association by data aggregation from genome-wide association and other genetic association studies

Genes (23):
- CLCN6 (Cl-/H+ antiporter 6)
- USP3 (ubiquitin specific peptidase 3)
- LRIG3 (leucine rich repeats and immunoglobulin like domains 3)
- CMTM7 (CKLF like MARVEL transmembrane domain containing 7)
- TBC1D4 (TBC1 domain family member 4)
- OTUD7A (OTU deubiquitinase 7A)
- ADAMTS20 (ADAM metallopeptidase with thrombospondin type 1 motif 20)
- ADAMTS12 (ADAM metallopeptidase with thrombospondin type 1 motif 12)
- TMTC1 (transmembrane O-mannosyltransferase targeting cadherins 1)
- HNRNPA1P4 (heterogeneous nuclear ribonucleoprotein A1 pseudogene 4)
- RPUSD4 (RNA pseudouridine synthase D4)
- GPM6A (glycoprotein M6A)
- MOB3B (MOB kinase activator 3B)
- GNA15 (G protein subunit alpha 15)
- BCHE (butyrylcholinesterase)
- PARVA (parvin alpha)
- EVX1 (even-skipped homeobox 1)
- HLX (H2.0 like homeobox)
- KCNMA1 (potassium calcium-activated channel subfamily M alpha 1)
- PSMC1 (proteasome 26S subunit, ATPase 1)
- MIR3667HG (MIR3667 host gene)
- CH25H (cholesterol 25-hydroxylase)
- IFRD1 (interferon related developmental regulator 1)
